Organism: Danio rerio
Source: Alliance of Genome Resources disease annotations
Evidence codes: IEA electronic annotation

Associated genes (1):
- spidr (scaffold protein involved in DNA repair): implicated via orthology, IEA based on SPIDR (Hsa)

Disease: ovarian dysgenesis 9
A 46 XX gonadal dysgenesis characterized by severe nonsyndromic primary ovarian insufficiency with primary amenorrhea, hypoplastic or absent ovaries, and delayed bone age that has material basis in homozygous mutation in the SPIDR gene on chromosome 8q11.
Identifier: DOID:0061013
Synonyms: ODG9
Parent terms: is a autosomal recessive disease; is a 46 XX gonadal dysgenesis
